choledochal cyst
Danio rerio, Alliance of Genome Resources disease annotations

A bile duct disease characterized by cystic dilation of one or more extrahepatic or intrahepatic bile ducts.

Identifier: DOID:899
Synonyms: Bile Duct Cyst; bile duct cysts; biliary cyst; Choledochal Cysts; Choledochal Cyst, Type I; Choledochal Cyst, Type II
Parent terms: is a bile duct disease; is a Digestive System Abnormalities; is a Cysts
Child terms with annotated genes: Caroli disease (2)
Evidence codes: TAS traceable author statement

Associated genes (1):
- nf2b (NF2, moesin-ezrin-radixin like (MERLIN) tumor suppressor b): implicated, TAS (hi3332Tg) PMID:16000385

Further genes annotated to more specific terms (2):
- angpt2a (angiopoietin 2a)
- wdr19 (WD repeat domain 19)
